Organism: Homo sapiens
Source: miEAA, miRTarBase mature

microRNAs (29):
hsa-miR-130b-3p, hsa-miR-455-3p, hsa-miR-186-5p, hsa-miR-3663-3p, hsa-miR-152-3p, hsa-miR-676-5p, hsa-miR-454-3p, hsa-miR-3666, hsa-miR-3942-3p, hsa-miR-4789-5p, hsa-miR-17-5p, hsa-miR-30e-5p, hsa-miR-4276, hsa-miR-324-3p, hsa-miR-130a-3p, hsa-miR-148b-3p, hsa-miR-625-3p, hsa-miR-8084, hsa-miR-4295, hsa-miR-892c-5p, hsa-miR-301a-3p, hsa-miR-6516-5p, hsa-miR-149-5p, hsa-miR-301b-3p, hsa-miR-5100,
hsa-miR-18a-5p, hsa-miR-148a-3p, hsa-miR-32-5p, hsa-miR-548c-3p

microRNA set: CCT6A
